Organism: Rattus norvegicus
Source: Alliance of Genome Resources disease annotations
Evidence codes: IEA electronic annotation

Associated genes (1):
- Edem3 (ER degradation enhancing alpha-mannosidase like protein 3): implicated via orthology, IEA based on EDEM3 (Hsa)

Disease: congenital disorder of glycosylation type IIv
A congenital disorder of glycosylation type II that is characterized by neurodevelopmental delay and variable facial dysmorphisms and that has material basis in homozygous or compound heterozygous mutation in the EDEM3 gene on chromosome 1q25.
Identifier: DOID:0051050
Synonyms: CDG2V; congenital disorder of glycosylation, type 2V; EDEM3-RELATED DISORDER
Parent terms: is a congenital disorder of glycosylation type II; is a autosomal recessive disease
